Organism: Homo sapiens
Source: Enrichr library GTEx Tissues V8 2023
Set type: genes expressed above or below average in a tissue or tissue sample
Resource: https://gtexportal.org/home/

Up-regulated or higher (57):
RSPO3, RGMB, KIAA0753, PLEKHO1, OCRL, JPH2, ACTG2, KCNMB1, CACNB2, PGM5, HOXA4, RSPO2, MRGPRF, TGFB1I1, COL4A5, S1PR3, ANKS1A, COL4A6, PRUNE2, SLITRK3, MYH11, WLS, SEMA3A, NKX6-1, SEMA3E,
PALLD, FOXF2, DGKG, FOXF1, ZNF503, AARD, ANTXR2, NTN1, HPSE2, HOXB4, RBPMS, SYNM, FGL2, EML1, BTC, MYL9, SMTN, LSM11, GPC4, CACNA1H, NRP2, FBXO30, KCNQ4, SORBS1, CYSLTR1,
ARHGAP10, MYLK, ADH5, ADCY5, PPP1R12A, EPHA7, CHRM3

Gene set: Esophagus - Gastroesophageal Junction Female 40-49
